GO term: CTP synthase activity
Species: Xenopus tropicalis
Database: Gene Ontology annotations
Description: Catalysis of the reaction: ATP + UTP + glutamine + H20= ADP + phosphate + CTP + glutamate.
Identifier: GO:0003883
Parent terms: is a ligase activity, forming carbon-nitrogen bonds
Aspect: molecular function
Evidence codes: IBA biological aspect of ancestor; IEA electronic annotation

Genes annotated directly (2):
- ctps1 (CTP synthase 1): enables, IEA; IBA
- ctps2 (CTP synthase 2): enables, IEA; IBA
